Organism: Homo sapiens
Source: Enrichr library Rare Diseases AutoRIF ARCHS4 Predictions
Set type: genes associated with a disease
Resource: https://amp.pharm.mssm.edu/geneshot/

Genes (200):
ABCA2, AC138969.4, ACIN1, ADAM11, ADGRL1, AGAP3, AHCYL1, AP3D1, ARF3, ARHGEF25, ASPNAT, ATN1, ATP1A1, ATP1A3, ATP2A2, ATXN2L, BAG6, BCL2L2, BRSK1, BSN, BTBD2, CA11, CABP1, CALM3, CAMK2A,
CAMK2B, CAMK2N1, CAMKK2, CAMTA2, CBX7, CCK, CDK18, CEND1, CEP170B, CERS1, CHCHD10, CHRM1, CIT, CLSTN3, CMTM4, COBL, CPLX1, CPLX2, CRACDL, CTDNEP1, CTXN1, DAB2IP, DLG4, DNAJB2, DNM1,
DYNLL2, EPB41L1, FAIM2, FAM163B, FBRSL1, FBXL16, FBXO2, FBXO41, GABBR1, GABRD, GDI1, GIT1, GNAO1, GNB1, GRIN1, GSK3A, HAPLN4, HCN2, HNRNPUL2, IQSEC2, IQSEC3, ITPK1, ITPKA, JPH3, KAT2A,
KCNC1, KCNC3, KCNH3, KCNJ4, KCNJ9, KCNS1, KCNT1, KCTD2, KIF5A, KLC2, KNDC1, LGI3, LMTK3, LYNX1, MAP1A, MAP3K10, MAPK8IP1, MAPK8IP2, MAPK8IP3, MAPRE3, MINK1, MLLT1, MT-ATP6, MT-CO1, MT-CO2,
MT-CO3, MT-CYB, MT-ND1, MT-ND2, MT-ND3, MT-ND4, MT-ND4L, MT-ND5, MT-ND6, MTA1, MTATP6P1, MTND1P23, MTND2P28, MTSS2, MTURN, NCDN, NDRG2, NGEF, NPIPA1, NPTX1, NRGN, OLFM1, PACSIN1, PAQR6, PDXP,
PDZD4, PHYHIP, PI4KA, PKD1, PKP4, PLEKHB1, PNMA8B, PPFIA3, PPFIA4, PPP2R2C, PPP3R1, PRKACA, PRKAR1B, PRPF19, PRRC2A, PRRC2B, PSD, PTGDS, PTPN23, RAB6B, RAP1GAP, RBFOX1, RIMS3, RNF187, RNF208,
RP5-1187M17.10, RPH3A, RUNDC3A, SCAMP5, SCN4B, SEPTIN5, SF1, SH3GLB2, SKI, SLC12A5, SLC17A7, SLC22A17, SLC25A23, SLC6A17, SLC6A8, SLC8A2, SNAP25, SNCB, SNPH, SNRNP70, SPTBN4, SRRM2, STX1B, SUGP2, SULT4A1,
SV2B, SYN1, SYN2, SYNGAP1, SYNGR1, SYP, TCEAL6, TEF, THRA, TLE5, TNPO2, TOM1L2, TPPP, TUBB4A, UBQLN4, UNC5A, UPF1, USF2, VAMP2, VSNL1, WBP2, ZBTB7A, ZMIZ2, ZNF358, ZNF664

Gene set: Maternally inherited Leigh syndrome
